# BFTC-909

Organism: Homo sapiens
Source: Harmonizome dataset Klijn et al., Nat. Biotechnol., 2015 Cell Line Gene Mutation Profiles
Set type: cell line
Association: gene-cell line associations by mutation of gene in cell line
Measurement: single nucleotide polymorphism by microarray

disease: carcinoma, transitional cell (Cell Line Ontology, CLO_0001949)

Genes (158):
ADAM10 ADAMTS1 ADD3 ANKRD52 APOL2 AQP1 ASH1L ATP11A ATP5F1D BCL9L C1QTNF1 C5orf63 CDK13 CENPW CEP97 CHD9 COL5A2 COL6A3 CRTC3 CTH CUX1 CWC22 DAB2 DCAF8 DCTN1
DEPDC5 DNMT3L DPP7 DPYD DUSP10 DZIP1L EDC4 EEF2 EEFSEC EHBP1L1 EIF2B4 EIF4ENIF1 EML4 ESF1 FARSB FBN1 FBRSL1 FGFR1OP2 FKBP3 FNDC3B FUT4 GARS1 GGACT GPRIN1 GSE1
GTPBP4 GZF1 HARS1 HCFC1 HECTD4 HIRA HNRNPF ICAM5 INPP4A KANSL3 KIF26B KIF3A LOXL1 LRRC8B LYST MAD1L1 MATN2 MED13 MEGF8 MINAR1 MINDY4 MKNK2 MKRN2 MRC2 MTF1
MYO18A MZF1 NFAT5 NGLY1 NHSL3 NIPAL2 NOL8 NOP56 NPAS2 NR1D2 NUP54 OLFML2B OSBPL10 PARPBP PARS2 PBRM1 PCDHGB7 PDS5B PEX6 PGAP3 PHF14 PHKB PIK3CA PKD1 PKHD1L1
PPP1R3D PRKCI PROCR PTPRB PTPRG PUS1 QSER1 RANBP3 RHBDD3 RIPOR1 RPA1 RPS12 RSKR SAP130 SDC3 SENP3 SF3A1 SH3PXD2A SLC25A39 SLC26A2 SLC35A5 SLC38A12 SLCO2B1 SMG9 SPG11
SPG7 SPHK1 SPPL2A SPTBN5 SRCAP SSBP1 SUGP1 SUN2 TANC1 TMEM106A TMEM186 TMEM64 TP53 TULP4 UBA7 UBAP1 UBE2M UBR3 UHRF1 USP34 USP40 USP6NL UTRN VIRMA WWC3
ZBTB48 ZC3H7A ZDBF2 ZDHHC5 ZFHX4 ZNF106 ZNF185 ZSCAN16
